PEX6 (Homo sapiens): relations recorded in curated interaction databases

PEX6 interacts with AKAP1 (BioGRID) [PMID 34079125]; ATF7IP (BIND/IntAct/HPRD) [PMID 15231748]; ATG7 (BioGRID) [PMID 33961781]; B4GALT2 (BioGRID) [PMID 33961781]; BRD1 (BioGRID) [PMID 31753913]; C9orf163 (BioGRID) [PMID 33961781]; CA6 (BioGRID) [PMID 33961781]; CCT8L2 (BioGRID) [PMID 33961781]; CD79A (IntAct/BioGRID) [PMID 28514442, 33961781]; CDRT15P3 (BioGRID) [PMID 33961781]; CERS2 (IntAct/BioGRID) [PMID 21988832]; CFTR (IntAct) [PMID 26618866]; CIAO2A (BioGRID) [PMID 33961781]; CLEC11A (BioGRID) [PMID 33961781]; CTAG1A (BioGRID) [PMID 33961781]; CTAG1B (BioGRID) [PMID 33961781]; CTLA4 (BioGRID) [PMID 33961781]; CUL3 (BioGRID) [PMID 35563538]; DCAF15 (BioGRID) [PMID 33961781]; DKKL1 (IntAct/BioGRID) [PMID 28514442, 33961781]; EMILIN1 (BioGRID) [PMID 33961781]; ENSA (IntAct/BioGRID) [PMID 28514442]; F12 (BioGRID) [PMID 33961781]; FAM174A (BioGRID) [PMID 33961781]; FAM83F (BioGRID) [PMID 33961781].
PEX6 interacts with FBXW5 (BioGRID) [PMID 33961781]; FIS1 (BioGRID) [PMID 32877691]; GPR45 (BioGRID) [PMID 33961781]; HNF4A (BIND) [PMID 14988562]; HNRNPCL2 (BioGRID) [PMID 33961781]; HPSE2 (BioGRID) [PMID 33961781]; IMPDH1 (IntAct/BioGRID) [PMID 28514442, 33961781]; INF2 (BioGRID) [PMID 33961781]; KBTBD4 (IntAct/BioGRID) [PMID 28514442, 33961781]; KLHL14 (BioGRID) [PMID 33961781]; KLHL34 (BioGRID) [PMID 33961781]; KLK5 (BioGRID) [PMID 33961781]; LMNB2 (BioGRID) [PMID 33961781]; LNX1 (BioGRID) [PMID 29121065]; LPCAT1 (BioGRID) [PMID 33961781]; MARCHF5 (BioGRID) [PMID 32877691]; MAX (BIND) [PMID 12808131]; MGARP (BioGRID) [PMID 33961781]; MSMB (BioGRID) [PMID 33961781]; MYC (BIND) [PMID 12808131]; NPAS1 (BioGRID) [PMID 33961781]; NPRL2 (BioGRID) [PMID 33961781]; NSUN5P1 (BioGRID) [PMID 33961781]; OCIAD1 (BioGRID) [PMID 32877691]; OLFM2 (IntAct/BioGRID) [PMID 28514442, 33961781].
PEX6 interacts with ONECUT1 (BIND) [PMID 14988562]; OSTM1 (BioGRID) [PMID 33961781]; OVGP1 (BioGRID) [PMID 33961781]; PEX1 (IntAct/BioGRID/HPRD) [PMID 9588209, 9671729, 12717447]; PEX14 (BioGRID) [PMID 34079125]; PEX26 (IntAct/BioGRID) [PMID 12717447, 16257970, 30366024]; PEX3 (BioGRID) [PMID 34079125]; PEX5 (BioGRID) [PMID 30375424]; PLEKHG7 (BioGRID) [PMID 33961781]; PPM1M (BioGRID) [PMID 33961781]; PRPS2 (BioGRID) [PMID 33961781]; PSMC3 (IntAct/BioGRID) [PMID 26186194, 28514442, 33961781]; PSME1 (BioGRID) [PMID 33961781]; PTCH1 (BioGRID) [PMID 33961781]; PUDP (BioGRID) [PMID 33961781]; PXMP2 (BioGRID) [PMID 34079125]; QKI (BioGRID) [PMID 33961781]; RAB7A (BioGRID) [PMID 34432599]; RAMP2 (BioGRID) [PMID 33961781]; RAMP3 (BioGRID) [PMID 33961781]; RBX1 (BioGRID) [PMID 33961781]; RCCD1 (BioGRID) [PMID 33961781]; RPL27A (IntAct/BioGRID) [PMID 21988832]; RPS14 (IntAct/BioGRID) [PMID 21988832]; S100A6 (BioGRID) [PMID 33961781].
PEX6 interacts with SF3B3 (BioGRID) [PMID 33961781]; SLC35A1 (HPRD) [PMID 12717447]; SMAD3 (BIND/HPRD) [PMID 14651998]; SP100 (BioGRID) [PMID 31753913]; SULT1C4 (BioGRID) [PMID 33961781]; SWSAP1 (BioGRID) [PMID 33961781]; TAF1 (BIND/BioGRID) [PMID 12808131, 31753913]; THBS3 (IntAct/BioGRID) [PMID 26186194, 28514442, 33961781]; TMEM25 (IntAct/BioGRID) [PMID 26186194, 28514442, 33961781]; TOP3B (BioGRID) [PMID 35748872]; TRMU (BioGRID) [PMID 33961781]; TUBB (BioGRID) [PMID 33961781].
PEX6 is in a complex with PEX1 (CORUM) [PMID 12717447]; PEX26 (CORUM) [PMID 12717447].